Organism: Sus scrofa
Source: Gene Ontology annotations
Aspect: molecular function
Evidence codes: IEA electronic annotation

Genes annotated directly (2):
- RHAG (Rh associated glycoprotein): enables, IEA
- PANX1 (pannexin 1): enables, IEA

Further genes annotated to more specific terms (16):
A0A5G2RAL2, F1SSK0, KCNK1, KCNK10, KCNK12, KCNK13, KCNK15, KCNK16, KCNK17, KCNK3, KCNK4, KCNK5, KCNK6, KCNK7, KCNK9, TMEM175

GO term: leak channel activity
Enables the transport of a solute across a membrane via a narrow pore channel that is open even in an unstimulated or 'resting' state.
Identifier: GO:0022840
Parent terms: is a narrow pore channel activity
Child terms with annotated genes: potassium ion leak channel activity (16)
